Organism: Homo sapiens
Source: ChEA3 tissue library, skin
Content: genes co-expressed with the factor in samples of this tissue

Co-expressed genes (300):
METTL21A, C15orf40, RP11-124L9.2, SDHCP3, TYRO3P, GOSR1, CLK3, RAB26, WASH5P, TRA2B, PEX26, SLFNL1, DPY19L2P2, ORC6, KNOP1P2, KANSL1, PARP15, SLC2A3P4, RP11-848G14.5, SLC22A20P, JRK, HNRNPA1P49, SPDYE16, HERC2P5, MED28,
HERC2P8, ZNF207, PHF12, L2HGDH, DNHD1, ZNF562, SCAND2P, WTIP, DNM1P51, RASEF, POLR2J3, RP11-974F13.5, RP11-192H23.4, CYP3A5, RP11-674I16.1, VMP1, CCDC125, RP11-1H8.1, CDC42EP3P1, MAP3K12, SSBP2, BBS5, PHYKPL, PPP1R26P1, CDKL5,
RILPL2, TMPPE, RP11-252A24.2, ZNF445, HERC2P9, MRPS6P2, SLC35E3, RP11-392O18.2, RP11-823P9.3, PRMT1P1, C12orf76, NIBAN3, STAG3L3, RP11-239C9.1, XKR9, OPHN1, RP11-153M7.3, TANC2, AVL9, YPEL4, ZBTB12BP, KRT18P57, ZNF587, RDH16, SEBOX,
CHD2, SAMD11P1, NUTM2G, KCNB1, APOL4, HNRNPRP1, CHST12, SMAD2, SCO1, YBX1P4, MCCD1, ZNF623, HELB, MEGF11, ZNF655, ACOT11, TRIM56, MED9, SLC25A39P1, PDZD9, FAM241A, MAPKAPK5, RP11-17E4.1, CTD-2522E6.4, DENND3,
ERVW-1, SRGAP2, EPC1, MBD5, RP11-506H20.2, NRDE2, RP11-98J23.1, NUTM2D, MORC4, NUTM2B, AC008072.1, PCDHA4, MED17, NAIP, POLR2J2, ABT1P1, ORC4, RBM15, RP11-253M7.3, RP11-445J14.1, SMG1P7, UNC80, ZNF264, WHAMMP3, SAPCD2P3,
WHAMMP2, HEMK1, MYORG, TRIM52, RP11-635N19.2, EML6, ZNF26, KRT18P31, ZNF746, PSMD10P1, GJA1P1, GADL1, ERVFRD-1, ZNF814, AMDHD1, SLC38A9, ING5, BX004987.1, COA1, ANKMY1, SFSWAP, ANKLE2, STAG3L5P, NBPF1, FTO,
POTEB, RPL32P3, MT-ND5, MTCO1P1, RP11-9J18.1, AL023806.1, ARHGAP11B, CLN5, CFLAR, TIGD1, KMT2A, RP11-631M21.7, HLA-L, MTCO1P28, RP1-66H9.1, RSRC2, RPS20P31, ARL17A, ASB3, ZNF621, MARCKSL1P1, MDM4, AC012513.4, ZNF776, OR4F15,
PANK2, AK3P5, KLRD1, FAM47E, GOLGA2P11, C2CD3, ZNF506, ACSF3, HMGB1P7, STAG3L2, RP11-286N22.8, ZNF670-ZNF695, CYB5R4, FAM186B, CNKSR3, ZNF8, ZNF789, ALG11, PCSK7, NKTR, MTCYBP3, C4orf36, LRCH3, TTC34, RP11-188C12.2,
PPP1R1AP1, PDE1C, BTBD18, KIAA1328, RSRP1, HINFP, KYNU, CRYBB2P1, WDFY2, SLC25A2, RP11-308D16.2, PDHA1P1, RP11-39E3.4, TBX3, RP11-567G24.1, SFT2D2, ETF1P2, RBM28, TUBB3P2, COG8, CTC-571O20.1, EP400P1, UGGT2, DDX18P5, RP13-672B3.5,
RILPL1, PDE12, BIRC6, SHISA9, RP11-10O17.1, SLC27A1, AC083855.5, RYKP1, RP11-1E11.2, PDPR, RP6-127F18.2, OR1C1, GPATCH2L, SMG1, DCAF16, OR4F14P, U2AF1, RBM39, SECISBP2, CEP95, MTND4P12, RNF115, RP11-644F5.10, ZNF7, SSTR1,
MTCO1P29, WDPCP, S1PR3, OPA3, KLF3P1, SFXN5, RP11-193I22.2, DMTF1, RNF133, FNBP4, ZBTB37, RP11-1023L17.2, PCDHA10, AP000347.2, MSI2, CYSLTR1, KRT8P29, CACNG8, NOPCHAP1, CHFR, RP11-451F14.1, ZNF783, OR51A10P, ZKSCAN8, CDH8,
HAPSTR1, ZNF844, TMEM192, LRRC37A2, ZNF891, TCF7, NSUN5P1, OGT, PMPCAP1, PPIP5K2, AC017081.1, AC017081.3, RP4-756H11.4, SLC16A6P1, HLA-DQA1, RPS15AP34, INTS6, ORAI2, KMT2C, TRIM66, AGO3, AC004813.1, RP11-100G15.12, RP11-393I2.2, MPLKIP

Transcription factor: ZSCAN25 (zinc finger and SCAN domain containing 25)
